neuromast deposition
Danio rerio, FishEnrichr library Phenotype GeneRIF

Set type: genes linked to the term through PubMed papers that mention both

Genes (9):
- 192346
- dusp6 (dual specificity phosphatase 6)
- fgf10a (fibroblast growth factor 10a)
- fgf3 (fibroblast growth factor 3)
- lef1 (lymphoid enhancer binding factor 1)
- pcsk5a (proprotein convertase subtilisin/kexin type 5a)
- pcsk5b (proprotein convertase subtilisin/kexin type 5b)
- prnpa (prion protein a (Kanno blood group))
- sulf1 (sulfatase 1)
